Organism: Homo sapiens
Source: Enrichr library Rummagene signatures
Set type: gene sets mined from supplementary tables of open-access papers
Resource: https://rummagene.com/

Labelled up (36):
MBOAT1 CFD GPC6 PDCD11 ANXA5 ZNF287 GRAPL SERPINB4 CDC25A GPD2 RPL32 ANKRD44 ADRA1A XDH ANXA6 PLCB4 EPS8 SRM GRAP GPC4 B3GALT1 SPOP FLT1 FLNA DAPK1
SMARCA4 LHX2 GTPBP2 SCD TBXAS1 SERPINB3 CEBPA ELOVL4 CTDSPL2 SUMF1 XBP1

Set: PMC7014612-12864 2020 6559 MOESM1 ESM.xlsx-up Gene list-Gene Name
Study: PMC7014612
